Transcription factor: ZNF493 (zinc finger protein 493)
Species: Homo sapiens
Database: ChEA3, Enrichr query co-occurrence library
Content: the 300 genes that most often appear with the factor in gene lists submitted for enrichment analysis

Co-occurring genes (297):
ZNF91, ZNF708, ZNF43, ZNF253, NCOA3, ZNF117, ZNF107, ZNF254, ZNF429, ZNF626, ZNF738, ZNF737, EGR1, ZNF430, ZNF680, ZNF100, ZNF85, ZNF681, ZNF431, ZNF138, LCOR, ZNF83, ZNF682, ZNF506, COLEC11,
BAZ2B, CHD9, ZNF675, PNISR, MBTD1, ZNF273, N4BP2L2, LRIG1, ZNF93, ZBTB20, ZNF577, FZD9, HOOK1, ATP8A1, N4BP2, AURKB, ZNF302, ZNF486, LUC7L3, ANKRD12, BRWD1, KMT2C, DMTF1, ZNF529, VPS13A,
ZNF92, ZNF518A, HNRNPU, JMJD1C, ZNF141, TTC14, CHEK2, ZMYM2, CHD6, TET1, ZNF528, ZNF714, SYNE2, MDM4, BPTF, ZNF33A, PDE4DIP, VPS13C, LPP, ATOSA, ZFP14, CREBRF, ZNF345, ATRX, ZC3H6,
ZBTB44, CADPS2, KLHL24, SAMD9, ATM, BCLAF1, RESF1, ZNF292, TXNIP, PRKCSH, BCL11A, TCF7L2, ZNF780B, PDPK1, PBX1, PXDN, PHIP, NKTR, DST, ZMAT1, ARID4A, ZNF160, BBX, GOLGA8A, ZNF585B,
NBEA, SGK3, PHF3, CNKSR3, TRPS1, ZNF678, MYO5C, SENP7, ZFC3H1, ZNF701, ZNF587, PCMTD1, PIGU, CFLAR, ARID5B, JMY, SATB1, EFNA2, HOOK2, CLK4, FGFR1, ZNF573, ZNF721, ADD3, ZNF404,
PKN1, RFX3, MELTF, NIPBL, ZNF594, CREB1, INSL6, CXCL10, SYTL2, WSB1, ZNF84, NFIB, PIK3R1, UBN2, BHLHE40, PGM2L1, ZNF260, SYNE1, OGA, CTDSP2, NFAT5, XRN1, TP53INP1, ZNF33B, ZNF420,
MBNL1, DDR2, ZNF320, PTBP2, ABCA1, GCC2, ABCA5, PGAP1, PPP1R9A, ARID2, ARHGAP42, RFX7, CCDC88A, TNRC6B, ZNF608, ZNF415, BMPR2, MTF2, TIA1, XAF1, ZNF605, INO80D, AKAP9, ANK3, NAA16,
FGD4, MALAT1, ANKRD26, IGF1R, ZNF492, ZNF638, SORL1, FOXN3, ABLIM1, ZNF257, JARID2, FRYL, SOX4, KAT6B, ZNF585A, BCL2, ANKRD36, LYST, SMIM29, ZNF208, ZNF610, CCNT2, ZMAT3, NLRP6, HOOK3,
CCDC66, TRIM33, CDK6, RHOBTB3, ZNF14, ZNF451, PAG1, MTUS1, DDX17, ZNF441, RSRP1, PLPPR3, CREBZF, ARRDC3, VCAN, ZNF519, FAM135A, ATF7IP, SESN3, AKAP12, NREP, ARID4B, IL6ST, NFIA, RORA,
FOS, SEMA6A, NR3C2, CYFIP2, ADGRV1, RICTOR, CELSR1, ZNF90, PTPN13, ALMS1, POLR1G, ZNF606, KPNA5, PTP4A3, MGAT4A, TTN, AKAP13, ZNF226, HECA, FNBP1L, GNPDA1, ITGB8, ZNF10, ZNF595, SCAI,
TET2, MACF1, NFE2L3, BIRC3, SP4, ZNF667, ZNF793, SAMD9L, TSC22D1, FAM13B, RNF213, NR3C1, XRCC2, SNRPN, ZNF814, ZNF700, ZNF347, ZNF439, ATP2B4, AHI1, ZNF652, ZNF717, FANCA, AHNAK, RIPOR2,
PLCB1, IGF2BP3, SORBS2, DDIT4, RBM25, ST6GAL1, MIS18BP1, ZNF350, KANSL1, ZNF44, PRKACB, PIK3C2A, GPM6B, SRCAP, ZNF135, KLF12, HHAT, CYBRD1, LRBA, CHD7, TRANK1, DAAM1
